Gene list: leukocyte differentiation
Species: Homo sapiens
Database: Harmonizome dataset GO Biological Process Annotations 2015
Description: The process in which a relatively unspecialized hemopoietic precursor cell acquires the specialized features of a leukocyte. A leukocyte is an achromatic cell of the myeloid or lymphoid lineages capable of ameboid movement, found in blood or other tissue. (Gene Ontology, GO_0002521)
Link: http://amigo.geneontology.org/amigo/term/GO:0002521
Set type: biological process

Genes (250):
ABL1, ABL2, ADA, ADAM17, AICDA, ANXA1, APC, ATP11C, ATP7A, AXL, AZI2, B2M, BATF, BATF2, BATF3, BCL11A, BCL11B, BCL2, BCL3, BCL6, BLK, BLM, BLNK, BMP4, BRAF,
CAMK4, CASP8, CBFA2T3, CBFB, CCL19, CCR7, CD28, CD3D, CD4, CD40LG, CD79A, CD86, CD8A, CDC42, CDK6, CEBPA, CEBPE, CEBPG, CHD7, CHUK, CLCF1, CMTM7, CR2, CSF1, CSF1R,
CSF2, CSF3, CTNNB1, DCAF1, DCLRE1C, DCSTAMP, DHRS2, DNAJA3, EFNA2, EFNA4, EGR1, EOMES, EPHA2, F2RL1, FADD, FARP2, FLT3, FLT3LG, FNIP1, FOXP1, FUT7, FZD5, FZD7, FZD8, FZD9,
GAB2, GAB3, GAS6, GATA1, GATA3, GIMAP1, GLI3, GLO1, GPC3, GPR183, HDAC4, HDAC5, HDAC9, HHEX, ID2, IFI16, IFNA10, IFNA14, IFNA16, IFNA17, IFNA21, IFNA4, IFNA5, IFNA6, IFNA7,
IFNA8, IFNB1, IFNE, IFNG, IFNK, IFNW1, IKZF1, IL10, IL11, IL12B, IL15, IL17C, IL18R1, IL2, IL25, IL31RA, IL4, IL7R, IREB2, IRF1, IRF4, ITFG2, ITGA4, ITGB1, ITK,
JAG2, JAGN1, JAK3, JMJD6, JUN, JUNB, KDM1A, KIT, KLF6, L3MBTL3, LCK, LEF1, LGALS1, LGALS8, LIG4, LILRB1, LRRC8A, LTBR, LY6D, LYL1, LYN, MAFB, MALT1, MAPK14, MED1,
MEF2C, MERTK, MITF, MMP9, MPZL2, MSH2, MT1G, MYB, MYH9, NCOR1, NFAM1, NFATC1, NHEJ1, NKAP, NKX2-3, NOTCH2, NTRK1, OCSTAMP, ONECUT1, OSTM1, PARP1, PATZ1, PAX1, PDE1B, PIK3CD,
PIK3R1, PIR, PKNOX1, PLCG2, PLCL2, POLM, POU1F1, POU2F2, PPARG, PPP3CB, PREX1, PRKDC, PRTN3, PSEN1, PSEN2, PTGER4, PTK2B, PTPN2, PTPN22, PTPRC, RAG1, RAG2, RBPJ, RC3H1, RC3H2,
RELB, RHOH, RIPK3, RORA, RORC, RPL22, RPS6, RRAS, RSAD2, RUNX2, SATB1, SEMA4A, SHH, SNX10, SOX4, SP3, SPI1, STAT5A, STAT5B, TAL1, TBX21, TCF3, TCF7, TFRC, TGFB1,
TGFBR2, THOC5, TNF, TNFRSF11A, TNFSF11, TNFSF8, TNFSF9, TP53, TPD52, TRAF6, TREM2, TUSC2, TXK, TYRO3, UBD, VCAM1, VEGFA, WNT1, XRCC4, ZAP70, ZBTB1, ZFP36L1, ZFP36L2, ZFPM1, ZNF683
